# GO0006811 ion transport

Organism: Mus musculus
Source: miEAA, miRWalk GO mature

microRNAs (28):
- mmu-let-7b-5p
- mmu-miR-124-3p
- mmu-miR-136-5p
- mmu-miR-140-5p
- mmu-miR-149-5p
- mmu-miR-15a-5p
- mmu-miR-17-5p
- mmu-miR-181a-5p
- mmu-miR-181b-5p
- mmu-miR-190a-5p
- mmu-miR-19b-3p
- mmu-miR-205-5p
- mmu-miR-223-3p
- mmu-miR-24-3p
- mmu-miR-26a-5p
- mmu-miR-297a-5p
- mmu-miR-301b-3p
- mmu-miR-30e-5p
- mmu-miR-324-3p
- mmu-miR-340-5p
- mmu-miR-34b-5p
- mmu-miR-362-5p
- mmu-miR-425-5p
- mmu-miR-451a
- mmu-miR-541-5p
- mmu-miR-758-3p
- mmu-miR-7b-5p
- mmu-miR-9-5p
